regulation of dauer entry (GO:1905909)
Caenorhabditis elegans, WormEnrichr library GO Biological Process GeneRIF

Set type: genes linked to the term through PubMed papers that mention both

Genes (14):
daf-18 srbc-64 daf-2 nhr-8 eif-2beta kin-29 srbc-66 hsd-1 cmk-1 eif-2A rict-1 pdhk-2 daf-12 daf-16
